Organism: Homo sapiens
Source: GenCC gene-disease validity submissions

Genes (2):
- B3GNT2 (UDP-GlcNAc:betaGal beta-1,3-N-acetylglucosaminyltransferase 2): moderate (autosomal recessive, Genomics England PanelApp)
- B4GAT1 (beta-1,4-glucuronyltransferase 1): moderate (autosomal recessive, ClinGen) PMID:23217742 PMID:23359570; strong (autosomal recessive, Labcorp Genetics (formerly Invitae)) PMID:23359570 PMID:23877401; strong (autosomal recessive, PanelApp Australia) PMID:23359570 PMID:23877401

Disease: muscular dystrophy-dystroglycanopathy (congenital with brain and eye anomalies), type A13
Identifier: MONDO:0014120
